# nateglinide pharmacokinetics pathway

Organism: Rattus norvegicus
Source: Rat Genome Database Pathway Ontology annotations
Evidence codes: ISO sequence orthology

The pathway of processing - absorption, distribution, metabolism or elimination - of nateglinide. The drug is used as an inhibitor of ATP-dependent potassium channel. By blocking the channel it stimulates insulin secretion to lower blood glucose level. Genetic variations can result in changes in the availability of the drug.

Genes annotated directly (2):
- Cyp3a2 (cytochrome P450, family 3, subfamily a, polypeptide 2): ISO PMID:17253883
- Slco1b2 (solute carrier organic anion transporter family member 1B2): ISO PMID:17253883

Identifier: PW:0000727
Parent terms: is a anti-diabetic drug pathway
